Organism: Macaca mulatta
Source: Gene Ontology annotations
Aspect: molecular function
Evidence codes: IBA biological aspect of ancestor; IEA electronic annotation

Genes annotated directly (1):
- GLCE (glucuronic acid epimerase): enables, IBA; IEA

GO term: heparosan-N-sulfate-glucuronate 5-epimerase activity
Catalysis of the reaction: (heparosan-N-sulfate)(n) = (heparan-N-sulfate)(n). Converts D-glucosyluronate residues to L-iduronate residues.
Identifier: GO:0047464
Synonyms: heparosan-N-sulphate-glucuronate 5-epimerase activity
Parent terms: is a racemase and epimerase activity, acting on carbohydrates and derivatives
